St Segment Elevation Myocardial Infarction
Homo sapiens, Harmonizome dataset DisGeNET Gene-Disease Associations

Link: https://www.disgenet.org/browser/0/1/0/C1536220
Set type: disease
Association: gene-disease associations curated from genetic association studies
Measurement: genetic association by data aggregation from genome-wide association and other genetic association studies

Genes (237):
ABCB1, ABCC11, ABCC8, ABO, ACACA, ACCS, ACE, ACKR3, ACSS2, ADAMTS7, ADIPOQ, ADRB1, ADRB2, AGER, AGT, AGTR1, AHR, AIDA, ALB, ALDH2, AMACR, ANPEP, APCS, APLN, APOA1,
ARSA, ATM, AVP, AXL, AZU1, BNIP3L, BPIFA2, BTG2, BTNL2, C3AR1, C5AR1, C5AR2, CA2, CAD, CALM1, CALM2, CALM3, CASP1, CAT, CCHCR1, CCL2, CCL5, CCN1, CCN2, CCR2,
CD14, CD1A, CD69, CD86, CDH6, CHGA, CHI3L1, CRISP2, CRP, CSF3, CST3, CST9, CTSS, CX3CR1, CXCL8, CXCR4, CYP2C19, DDR1, DECR1, DESI1, DLD, DPP4, ELAVL2, EPO, ESM1,
F2, F2R, F3, F8, FABP3, FABP4, FAP, FASLG, FASTK, FCGR3A, FCGR3B, FCN1, FERMT3, FGF23, FSD1, FSD1L, FST, GAS6, GCG, GDF15, GJA1, GPR162, GPR3, HDAC9, HLA-B,
HLA-DRB1, HMGB1, HP, HPSE, HPX, HSPB1, HSPB2, HSPB3, HTRA2, IGF1, IGFBP4, IL10, IL16, IL17A, IL18, IL1A, IL1B, IL33R, IL37, IL6, IL6ST, INSRR, IRAK3, ITGA2B, ITGAM,
ITGB2, IVL, LAD1, LAMB1, LCAT, LCN2, LDLR, LGALS3, LPA, LPL, MAPKAP1, MARCHF1, MARCHF10, MARCHF9, MB, MDK, MFAP4, MIF, MME, MMP12, MMP2, MMP3, MMP9, MON2, MPI,
MPO, MSMB, MTHFR, MUC16, MVD, MYO1F, NANOG, NANS, NOS3, NOTCH1, NPPB, NPY, NR3C2, NRDC, P2RY12, PADI4, PAPPA, PCSK9, PCYT1A, PGLYRP1, PLA2G15, PLA2G7, PLAT, PON1, POU5F1,
PPIA, PROM1, PRSS55, PSPH, PSPN, PTX3, REG1A, REN, RIC3, RIDA, RPS4X, S100A1, S100A8, S100A9, S1PR4, SCN5A, SCUBE1, SDC1, SELENBP1, SELP, SERPINA5, SERPINE1, SFRP5, SH2D1A, SHBG,
SIRT1, SIRT3, SLC25A20, SLC35G1, SLITRK1, SOD2, SPON1, SPZ1, SS18, SS18L1, STC2, STXBP3, SULT1E1, SULT2A1, SYK, TFF3, TFPI, THBD, THBS1, TIMP1, TNF, TNFRSF10B, TNFRSF11B, TNFSF10, TNNI3,
TOR3A, TRA, TRAP, TSPAN31, TSPAN33, TTN, VASP, VEGFA, VIP, VPS51, WASF1, ZAP70
